Organism: Drosophila melanogaster
Source: Gene Ontology annotations
Aspect: biological process
Evidence codes: IBA biological aspect of ancestor

Genes annotated directly: involved in, IBA (4):
Arr1 Arr2 CG32683 krz

GO term: G protein-coupled receptor internalization
The process that results in the uptake of a G protein-coupled receptor into an endocytic vesicle.
Identifier: GO:0002031
Synonyms: G-protein coupled receptor internalization
Parent terms: is a receptor internalization; part of desensitization of G protein-coupled receptor signaling pathway
